sarcoma (part 2 of 2)
Mus musculus, Rat Genome Database disease ontology annotations

A cell type cancer that has material basis in abnormally proliferating cells derives from embryonic mesoderm.

Identifier: DOID:1115
Synonyms: connective and soft tissue neoplasm; sarcomas; tumor of soft tissue and skeleton
Parent terms: is a cell type cancer; is a Connective and Soft Tissue Neoplasms
Child terms with annotated genes: angiosarcoma (22); soft tissue sarcoma (1); bone sarcoma (88); malignant fibrous histiocytoma (4); leiomyosarcoma (18); central nervous system sarcoma (5); breast sarcoma (3); germ cell and embryonal cancer (71); small cell sarcoma (6); fibrosarcoma (16); Ewing sarcoma (15); liposarcoma (9); muscle cancer (72); clear cell sarcoma (1); spindle cell sarcoma (2); carcinosarcoma (3066); alveolar soft part sarcoma (2); uterine corpus sarcoma (1); endometrial stromal tumor (1); synovial sarcoma (11); epithelioid sarcoma (1); dendritic cell sarcoma (1); Kaposi's sarcoma (7); myeloid sarcoma (3); Phyllodes Tumor (17); Experimental Sarcoma (9); undifferentiated sarcoma (5)
Further genes annotated only to more specific terms: 1645
Evidence codes: EXP inferred from experiment; IDA direct assay; IMP mutant phenotype; ISO sequence orthology

Genes annotated directly: ISO from ClinVar, continued:
Ddx6 Ddx60 Deaf1 Decr1 Dedd2 Dennd1a Dennd1c Dennd2a Dennd2b Dennd2c Dennd3 Dennd4a Dennd4b Dennd4c Dennd5b Depdc1b Depdc7 Dera Des Det1 Dffb Dgat1 Dgcr6 Dgcr8 Dgka
Dgkd Dgkg Dgki Dgkz Dhcr24 Dhdds Dhdh Dhodh Dhrs13 Dhtkd1 Dhx16 Dhx34 Dhx35 Dhx36 Dhx37 Dhx57 Dhx8 Diaph1 Diaph2 Dimt1 Dip2a Dip2b Dipk2a Dipk2b Dis3
Dixdc1 Dkk1 Dkkl1 Dlc1 Dlec1 Dlg2 Dlg3 Dlg4 Dlg5 Dlgap5 Dll4 Dlst Dlx1 Dmac2 Dmc1 Dmgdh Dmpk Dmtf1 Dmtn Dmxl2 Dna2 Dnaaf19 Dnaaf4 Dnaaf9 Dnah1
Dnah12 Dnah14 Dnah17 Dnah3 Dnah5 Dnah6 Dnah7b Dnah8 Dnah9 Dnai4 Dnaja2 Dnajb12 Dnajb14 Dnajb5 Dnajc1 Dnajc13 Dnajc15 Dnajc17 Dnajc19 Dnajc21 Dnajc22 Dnajc27 Dnajc4 Dnajc7 Dnase1l2
Dnd1 Dner Dnhd1 Dnm1l Dnm2 Dnmbp Dnpep Dnttip1 Dock1 Dock10 Dock3 Dock4 Dock5 Dock7 Dock9 Dohh Dop1a Dop1b Dpagt1 Dpep2 Dpf2 Dph1 Dph5 Dph6 Dpp10
Dpp3 Dpp4 Dpp7 Dppa3 Dpy19l1 Dpy19l2 Dpy19l4 Dpysl2 Dpysl3 Dpysl4 Dpysl5 Dram1 Drc11 Drc8 Drg2 Dsc3 Dscam Dscaml1 Dsel Dsn1 Dsp Dstyk Dtd2 Dtna Dtnbp1
Dtx3l Dtymk Duox1 Duox2 Dus3l Dusp10 Dusp19 Dync1i2 Dync1li1 Dync1li2 Dync2h1 Dync2i1 Dync2li1 Dynlrb1 Dynlt4 Dynlt5 Dyrk3 Dzip1 Dzip3 E2f3 E2f4 E4f1 Eaf1 Eapp Ears2
Ebag9 Ebf3 Ebf4 Ece1 Ech1 Ect2 Ect2l Edaradd Edem3 Edil3 Eef1a1 Eef1akmt2 Eef1b2 Eef1d Eef2k Eefsec Eepd1 Efcab12 Efcab5 Efcab6 Efemp1 Efhd1 Efnb3 Efr3a Egfl7
Egr1 Ehbp1l1 Ehd4 Ehmt2 Eif1 Eif1ax Eif2ak1 Eif2ak2 Eif2ak3 Eif2ak4 Eif2b4 Eif2s3x Eif3a Eif3d Eif3h Eif3j1 Eif3k Eif3l Eif4a2 Eif4b Eif4e3 Eif4enif1 Eif4g1 Eif4g3 Eif5
Eif5b Eipr1 Elac1 Elac2 Elane Elapor2 Elavl1 Ell Elmo2 Elmod1 Elovl1 Elovl6 Elp1 Elp2 Emb Emc1 Emc7 Emc8 Emcn Eme1 Emid1 Emilin1 Emilin2 Eml2 Eml3
Eml4 Eml6 Emp2 Emp3 Emsy Enah Endod1 Endov Eng Engase Enox1 Enox2 Enpep Enpp3 Enpp6 Entpd7 Entr1 Ep300 Ep400 Epas1 Epb41l1 Epb41l2 Epb41l3 Epb41l4a Epha1
Epha5 Ephb1 Ephb2 Ephb4 Ephb6 Ephx2 Epm2a Epn1 Epn2 Eps15l1 Eps8 Eqtn Erbb2 Erbb3 Erc1 Ercc1 Ergic2 Erh Eri1 Eri3 Erlin1 Ern1 Ern2 Ero1b Esam
Esco1 Esco2 Espl1 Esrra Ess2 Esyt2 Etf1 Etl4 Etnppl Ets1 Etv1 Etv6 Eva1c Evc Evi5 Evi5l Evl Ewsr1 Exoc6 Exosc7 Exosc8 Exosc9 Eya2 Eya3 Ezh1
Ezh2 Ezr F11r F12 F13a1 F8 Faap100 Faap20 Fads1 Fads3 Faf2 Fam107b Fam114a2 Fam117b Fam120b Fam124b Fam135a Fam13b Fam149a Fam149b Fam151b Fam161a Fam162b Fam168a Fam171a2
Fam171b Fam177a Fam178b Fam184a Fam184b Fam193a Fam204a Fam20a Fam216a Fam221a Fam227a Fam228b Fam234a Fam32a Fam91a1 Fanca Fancd2 Fance Fanci Fancl Fancm Fap Far2 Farp1 Farp2
Farsb Fastk Fastkd1 Fastkd2 Fat4 Fate1 Fau Fbf1 Fbh1 Fblim1 Fbln1 Fbln2 Fbn1 Fbp1 Fbrsl1 Fbxl13 Fbxl16 Fbxl18 Fbxl2 Fbxl20 Fbxl6 Fbxo11 Fbxo15 Fbxo25 Fbxo27
Fbxo31 Fbxo32 Fbxo34 Fbxo38 Fbxo42 Fbxo6 Fbxo7 Fbxw2 Fbxw7 Fbxw8 Fcer1g Fcgbp Fcgr4 Fchsd1 Fcmr Fcna Fcnb Fcrl5 Fer Fermt2 Ferry3 Fes Fgd2 Fgd5 Fgf1
Fgf11 Fgf13 Fgfr3 Fggy Fh1 Fhad1 Fhip1a Fhip2a Fhip2b Fhl1 Fhod1 Fhod3 Fig4 Fignl2 Filip1 Firrm Fkbp3 Fli1 Flii Flna Flnb Flt1 Flt3 Flt4 Flvcr1
Flywch1 Fmn2 Fmnl2 Fmnl3 Fn1 Fnbp4 Fndc1 Fndc3a Fndc3b Fndc5 Fnip2 Focad Folh1 Fosl1 Foxa1 Foxi1 Foxj2 Foxj3 Foxn1 Foxo1 Foxp3 Foxred1 Fra10ac1 Frem2 Frg1
Frk Frmd4a Frmd8 Frs2 Frs3 Fry Fryl Frzb Fsd1 Fsd1l Fstl1 Fstl3 Fstl5 Fubp1 Fubp3 Fuz Fxr1 Fxr2 Fyb2 Fyco1 Fyn Fyttd1 Fzd6 Fzr1 G3bp1
G6pc3 Gab3 Gabbr1 Gabbr2 Gabrb2 Gabrb3 Gabrg2 Gabrg3 Gadd45gip1 Gak Gal3st3 Galc Gale Galk2 Galnt14 Galnt15 Galnt16 Galnt18 Galnt2 Galnt5 Galnt7 Galntl5 Gamt Ganab Ganc
Gapdh Gapvd1 Garem1 Garnl3 Garre1 Gart Gata3 Gatad2b Gatb Gatd1 Gatd3a Gba2 Gbe1 Gbf1 Gbp2b Gbp3 Gc Gcc2 Gcdh Gcgr Gcm2 Gcn1 Gda Gdi2 Gdpd1
Gemin5 Gemin7 Gen1 Get4 Gfm2 Gfod2 Gfpt2 Gfra2 Gga2 Ggcx Ggnbp2 Ggt1 Ggt5 Ghitm Ghr Gid8 Gigyf1 Gigyf2 Gimap4 Gin1 Gins1 Gins2 Gja4 Gk Glb1l2
Glb1l3 Glcci1 Gldc Gle1 Glg1 Gli2 Glis3 Glmn Glmp Glra2 Glra3 Glt8d1 Glul Gm14305 Gm14569 Gm19965 Gm2026 Gm2a Gm32168 Gm6185 Gm94 Gm973 Gmcl1 Gmeb2 Gmfb
Gmfg Gmip Gmpr2 Gmps Gna14 Gnai3 Gnao1 Gnas Gnb1l Gnb5 Gng11 Gnl3l Gnptab Golga1 Golga2 Golga3 Golga4 Golga7 Golgb1 Golm1 Golt1b Gon4l Got2 Gpa33 Gpat3
Gpat4 Gpatch1 Gpatch2 Gpbp1 Gpbp1l1 Gpc1 Gpc3 Gpc4 Gpd2 Gphn Gpi1 Gpld1 Gpm6a Gpn1 Gpr107 Gpr132 Gpr155 Gpr158 Gpr160 Gpr35 Gprasp3 Gps2 Gpx7 Gramd1a Gramd1c
Gramd2b Gramd4 Grap2 Grb2 Grb7 Grcc10 Greb1 Grhl3 Grhpr Gria3 Gria4 Grid1 Grid2 Grid2ip Grik2 Grik3 Grin2a Grin2d Grip2 Gripap1 Grk2 Grk3 Grk4 Grm1 Grm2
Grm4 Grm8 Grn Grpel1 Grtp1 Gsdma Gsdmc2 Gsdme Gse1 Gsn Gsta4 Gstm5 Gsto1 Gstz1 Gtf2a2 Gtf2f1 Gtf2ird1 Gtf3c1 Gtf3c2 Gtf3c4 Gtpbp1 Gtpbp4 Gtpbp8 Gucy1a1 Gucy1b1
Guf1 Gusb Gyg1 H13 H2-Aa H2-Ab1 H2-Eb1 H2-M2 H2-Pa H2-Q1 H2bc12 H3f3b Habp4 Hacd3 Hacd4 Hacl1 Hacl2 Hadh Hal Hapstr1 Hars1 Hat1 Haus6 Havcr2 Hbs1l
Hck Hcls1 Hcn1 Hcrtr2 Hdac1 Hdac10 Hdac11 Hdac3 Hdac4 Hdac5 Hdac6 Hdac7 Hdac9 Hddc2 Hdgfl2 Hdhd3 Hdhd5 Hdlbp Heatr1 Heatr3 Heatr5a Heatr5b Heatr6 Hebp2 Hectd1
Hectd3 Hectd4 Hecw1 Hecw2 Helb Helq Helz Helz2 Hemk2 Heph Hephl1 Herc1 Herc2 Herc3 Herc4 Herc6 Herpud2 Hey1 Hgf Hgs Hhat Hhip Hhla1 Hibch Hid1
Hif1a Hif3a Hikeshi Hip1 Hipk1 Hipk3 Hira Hivep2 Hk3 Hkdc1 Hltf Hmcn1 Hmg20b Hmga1 Hmgcr Hmgcs2 Hmgxb3 Hmmr Hnf4g Hnrnpa2b1 Hnrnpa3 Hnrnpab Hnrnpdl Hnrnpl Hnrnpll
Hook1 Hopx Hoxa1 Hoxd10 Hoxd8 Hps3 Hps4 Hps5 Hpse2 Hs3st3b1 Hscb Hsd17b13 Hsf2 Hsp90b1 Hspa12b Hspa13 Hspa4 Hspa4l Hspa8 Hspbap1 Hspbp1 Htr2c Htra2 Htt Hunk
Hus1 Huwe1 Hydin Hyou1 Iah1 Iars1 Iars2 Ibtk Ica1 Ica1l Ice1 Ice2 Id3 Id4 Idh2 Idnk Ido2 Ids Idua Iffo1 Ifi30 Ifi44 Ifnar1 Ifrd1 Ifrd2
Ift122 Ift140 Ift52 Ift54 Ift56 Ift74 Ift88 Igbp1 Igdcc3 Igdcc4 Igf2bp3 Igf2os Igf2r Igfbp4 Igfbp7 Igfbpl1 Igflr1 Igfn1 Ighmbp2 Igsf11 Igsf5 Igsf8 Igsf9 Igsf9b Iho1
Ikbip Ikzf3 Il12rb1 Il12rb2 Il16 Il17rd Il18bp Il1r1 Il1rap Il1rapl1 Il20ra Il33 Il36g Il4ra Il5ra Il6ra Ildr1 Ildr2 Ilkap Imp4 Impa2 Impdh1 Impg1 Inava Ing4
Ino80 Ino80c Ino80d Inpp1 Inpp4a Inpp5a Inpp5b Inpp5e Insc Insig2 Ints1 Ints10 Ints11 Ints15 Ints2 Ints3 Ints4 Ints6l Ints7 Ints8 Ints9 Ip6k1 Ip6k2 Ipo11 Ipo13
Ipo4 Ipo5 Ippk Iqcb1 Iqcg Iqck Iqgap1 Iqgap2 Iqgap3 Iqsec3 Irag1 Irak1 Irak2 Irak4 Ireb2 Irf2bp2 Irgm1 Irx5 Islr2 Itfg2 Itga1 Itga11 Itga3 Itga8 Itgal
Itgav Itgax Itgb3 Itgb5 Itgb6 Itgbl1 Itih4 Itih5 Itk Itm2c Itpr1 Itpr2 Itprid2 Itpripl2 Itsn2 Izumo1r Jag1 Jag2 Jak3 Jakmip1 Jam2 Jaml Jarid2 Jazf1 Jdp2
Jhy Jmjd1c Jmjd6 Jmjd8 Jph3 Jrkl Kalrn Kank1 Kank3 Kank4 Kansl2 Kansl3 Kars1 Kat14 Kat2b Kat6a Kat7 Katna1 Katnal1 Katnip Kazn Kcna1 Kcnb1 Kcnc1 Kcnc2
Kcnc4 Kcne3 Kcne4 Kcnj16 Kcnk10 Kcnk7 Kcnma1 Kcnmb4 Kcnn1 Kcnq2 Kcnq3 Kcnq5 Kcnu1 Kcp Kctd1 Kctd10 Kctd15 Kctd17 Kctd18 Kctd19 Kctd2 Kdm1a Kdm2a Kdm2b Kdm3b
Kdm4b Kdm5a Kdm5b Kdm5d Kdm6a Kdm6b Kdm8 Kel Khdc4 Khdrbs1 Khdrbs2 Khsrp Kics2 Kidins220 Kif11 Kif14 Kif16b Kif17 Kif18a Kif18b Kif1b Kif20a Kif20b Kif21b Kif22
Kif26a Kif27 Kif2c Kif3a Kif4 Kif5a Kif5b Kif6 Kif9 Kifap3 Kifc3 Kin Kirrel2 Kirrel3 Kit Kiz Klc4 Klf10 Klf11 Klf13 Klf3 Klf7 Klhdc1 Klhdc10 Klhdc3
Klhl1 Klhl13 Klhl15 Klhl17 Klhl22 Klhl24 Klhl4 Klhl42 Klhl5 Klkb1 Klra17 Klrg1 Kmt2a Kmt2b Kmt2c Kmt2d Kmt5a Kndc1 Knstrn Kntc1 Kpna4 Kpnb1 Krabd3 Krabd5 Kri1
Krit1 Krt16 Krt2 Krt23 Krt33a Krt72 Krt76 Krt82 Ksr1 Ktn1 Kxd1 L3hypdh L3mbtl3 L3mbtl4 Lad1 Lama1 Lamb1 Lamb3 Lamc2 Lamp1 Laptm4b Larp4b Lars1 Lats2 Lax1
Layn Lbp Lcat Lcmt1 Lcn11 Lcn8 Lcorl Ldah Ldb1 Lef1 Lekr1 Leo1 Lep Lepr Leprotl1 Letm1 Letm2 Letmd1 Lgals3 Lgals3bp Lgals8 Lgmn Lgr4 Lgr5 Lhfpl5
Lhpp Lhx6 Lif Lifr Lig3 Lilrb4b Lima1 Limch1 Limd1 Lime1 Limk1 Limk2 Lims1 Lin28b Lin7b Lin7c Lin9 Lipa Lipg Lipm Litaf Lman2l Lmbr1 Lmbr1l Lmbrd1
Lmf1 Lmf2 Lmnb2 Lmo1 Lmo2 Lmo4 Lmo7 Lmtk2 Lnpep Lonrf1 Lonrf2 Lpcat2 Lpcat4 Lpin1 Lpin2 Lpp Lpxn Lrba Lrch1 Lrch4 Lrfn5 Lrif1 Lrp1 Lrp10 Lrp1b
Lrp3 Lrp6 Lrp8 Lrpprc Lrrc1 Lrrc20 Lrrc23 Lrrc27 Lrrc31 Lrrc36 Lrrc40 Lrrc42 Lrrc45 Lrrc49 Lrrc71 Lrrc74a Lrrc8a Lrrc8c Lrrc9 Lrrfip1 Lrrfip2 Lrriq1 Lrriq4 Lrrk1 Lrrk2
Lrrn4 Lrsam1 Lrwd1 Lsg1 Lsm1 Lsm14a Ltbp1 Ltbp2 Ltbp3 Ltbr Ltf LTO1 Luc7l Luc7l3 Lvrn Ly6g5b Lyn Lypd5 Lyplal1 Lysmd4 Lyst Lyzl6 Lztr1 M1ap M6pr
Macc1 Macf1 Macrod1 Mad1l1 Madd Maea Magi1 Magi2 Magi3 Mak Mamdc4 Mamstr Man1a Man1b1 Man1c1 Man2a1 Man2a2 Man2b1 Man2b2 Man2c1 Map1b Map1lc3a Map2 Map2k1 Map2k2
Map2k4 Map2k7 Map3k1 Map3k12 Map3k13 Map3k15 Map3k2 Map3k4 Map3k7 Map4k1 Map4k2 Map4k3 Map4k4 Map4k5 Map7 Map7d1 Mapda Mapk1 Mapk10 Mapk12 Mapk13 Mapk4 Mapk6 Mapk8 Mapk8ip3
Mapk9 Mapkapk5 Mapre1 Marchf2 Marchf6 Marchf7 Marco Marf1 Mark1 Mark2 Mark4 Mast1 Mast2 Mast3 Mast4 Mastl Mat1a Mat2a Maz Mbd5 Mbd6 Mbip Mbnl1 Mbp Mbtd1
Mbtps1 Mbtps2 Mcc Mcee Mcm10 Mcm2 Mcm3 Mcm3ap Mcm5 Mcm6 Mcm7 Mcm9 Mcmbp Mcmdc2 Mcoln1 Mcoln3 Mctp2 Mcu Mdfic Mdga1 Mdga2 Mdh1b Mdm4 Mdn1 Me1
Me2 Me3 Meak7 Mecr Med13 Med13l Med14 Med15 Med16 Med22 Med24 Med26 Med27 Med6 Mef2a Mef2d Meg3 Megf6 Mei1 Meikin Meis2 Melk Meltf Mep1a Mep1b
Mertk Metap1 Metap1d Metrnl Mettl1 Mettl13 Mettl17 Mettl22 Mettl5 Mettl9 Mfap1a Mfap2 Mfap5 Mfge8 Mfn1 Mfsd11 Mfsd12 Mga Mgat1 Mgat4b Mgat4c Mgat4d Mgat5b Mgme1 Mgrn1
Mgst3 Mia2 Mia3 Mib1 Mical2 Mical3 Micall2 Micu2 Micu3 Mid1 Midn Mien1 Mier2 Mill2 Mims1 Mindy2 Mindy3 Mink1 Minpp1 Mipol1 Miso1 Mitf Mix23 Mki67 Mknk2
Mkx Mlc1 Mlf2 Mlh3 Mlkl Mllt1 Mllt10 Mllt3 Mllt6 Mlph Mlst8 Mlx Mmd Mmel1 Mmp14 Mmp15 Mmp16 Mmp1b Mmp2 Mmp8 Mmrn2 Mms19 Mob1b Mob3b Mobp
Mocos Mog Mok Mon1a Mon2 Morc1 Morc2a Morc3 Morf4l1 Morf4l2 Morn3 Morn4 Mospd3 Mov10 Mpdz Mphosph6 Mphosph8 Mphosph9 Mpig6b Mpnd Mpp1 Mpp2 Mprip Mpz Mre11a
Mreg Mrgbp Mri1 Mrnip Mro Mroh2b Mroh6 Mroh8 Mrpl13 Mrpl28 Mrpl37 Mrpl48 Mrpl49 Mrpl52 Mrpl55 Mrps14 Mrps21 Mrps27 Mrps30 Mrps35 Mrps5 Mrs2 Mrtfb Mrto4 Ms4a12
Ms4a14 Ms4a4a Ms4a6c Msantd4 Msh2 Msh3 Msh4 Msi2 Msl1 Msl2 Msl3 Msn Mst1 Mst1r Mta1 Mta3 Mtap Mtcl2 Mterf1b Mterf4 Mtf2 Mtfmt Mthfd1l Mtif2 Mtm1
Mtmr1 Mtmr14 Mtmr2 Mtmr4 Mtnap1 Mto1 Mtor Mtpap Mtrex Mtus1 Mtus2 Mtx1 Muc1 Muc16 Muc4 Muc5b Muc6 Mug5 Musk Mvb12a Mvk Mx1 Mybbp1a Mybpc3 Mycbpap
Mycn Myef2 Myh10 Myh13 Myh15 Myh9 Myl12a Myl6 Myl7 Mylip Mylk4 Myo10 Myo15a Myo15b Myo16 Myo18a Myo18b Myo19 Myo1b Myo1c Myo1d Myo1e Myo1f Myo3a Myo5a
Myo5b Myo7a Myo9a Myo9b Myocd Myof Myom1 Myom2 Myom3 Mypn Mypop Myrf N4bp1 N4bp2 N4bp2l2 Naa15 Naa25 Naa30 Naa35 Naa60 Naaa Naalad2 Nab1 Naca Nacad
Nacc1 Nadk Nadsyn1 Nae1 Naga Nagpa Nalf1 Nampt Nanos3 Nap1l4 Napb Napepld Naprt Nars2 Nasp Nat1 Nat10 Natd1 Nav2 Nav3 Nbeal1 Nbeal2 Nbr1 Ncald Ncam1
Ncam2 Ncapd3 Ncapg2 Ncaph2 Ncbp1 Nccrp1 Ncf1 Ncf4 Nckap1 Nckap1l Nckap5 Nckipsd Ncln Ncoa1 Ncoa2 Ncoa3 Ncoa4 Ncor2 Ncr1 Ndc1 Ndc80 Nde1 Ndfip1 Ndor1 Ndrg2
Ndrg3 Ndst1 Ndufa1 Ndufa10 Ndufa5 Ndufa9 Ndufaf4 Ndufaf6 Ndufb10 Ndufs1 Ndufs7 Ndufv2 Nebl Necab1 Necab2 Nectin2 Nedd4 Nedd4l Neil3 Nek1 Nek10 Nek11 Nek3 Nek4 Nek6
Nek7 Nek9 Nell2 Nemf Nemp2 Neo1 Neto2 Neurl4 Nfam1 Nfasc Nfat5 Nfatc1 Nfatc4 Nfib Nfkb1 Nfkbib Nfkbid Nfkbil1 Nfkbiz Nfx1 Nfyc Ngef Nhej1 Nhlrc3 Nhp2
Nhs Niban1 Niban2 Niban3 Nicn1 Nicol1 Nid1 Nid2 Nin Ninl Nipsnap3b Nkain4 Nkap Nkd1 Nkx2-5 Nlk Nln Nlrc3 Nlrc5 Nlrp12 Nlrp14 Nlrp1a Nlrp2 Nlrp3 Nlrp9b
Nlrx1 Nmd3 Nme5 Nme7 Nme8 Nme9 Nmt1 Nmt2 Nmu Noa1 Noazfp Noc3l Noc4l Nod2 Nol10 Nol11 Nol3 Nol7 Nolc1 Nop10 Nop14 Nop53 Nop56 Nop58 Nos1ap
Nos2 Notch2 Notch3 Notch4 Nova1 Nox4 Npc1l1 Nphp1 Npl Nploc4 Npm1 Npnt Npr1 Nptn Nptx2 Nqo1 Nqo2 Nr1d1 Nr1d2 Nr1h3 Nr2c1 Nr2c2 Nr4a1 Nrbp2 Nrcam
Nrdc Nrf1 Nrg1 Nrg3 Nrk Nrp2 Nrxn1 Nrxn2 Nsd2 Nsmaf Nsrp1 Nsun2 Nsun4 Nsun6 Nsun7 Nt5c2 Nt5c3b Nt5dc1 Nt5dc2 Ntaq1 Ntm Ntng1 Ntng2 Ntrk1 Ntrk2
Ntrk3 Nub1 Nubp1 Nubpl Nucleolin Nudcd1 Nudt1 Nudt6 Nudt8 Nudt9 Nufip1 Nuggc Nup107 Nup133 Nup155 Nup160 Nup188 Nup210 Nup214 Nup35 Nup54 Nup58 Nup85 Nup98 Nutf2
Nvl Nwd1 Nxt1 Oas1e Oaz1 Oaz2 Obi1 Obscn Obsl1 Ocel1 Ociad2 Odad2 Odf2 Odf2l Ofd1 Oga Ogfod3 Ola1 Olfml2a Ooep Oplah Opn1sw Oprl1 Optc Optn
Or2h1 Or51e2 Orai2 Orai3 Orc3 Orc4 Orc6 Osbp Osbpl10 Osbpl1a Osbpl3 Osbpl5 Osbpl8 Oscar Osgep Osmr Ostf1 Otc Otogl Otor Otub2 Otud4 Otud7b Ovch2 Oxa1l
Oxct1 Oxr1 Oxsr1 P2rx7 P3h3 P4ha1 P4ha2 P4ha3 Pabpc1 Pabpc1l Pabpc5 Pacsin1 Pacsin2 Pacsin3 Pafah2 Pag1 Pak1 Pak1ip1 Pak4 Pak5 Pald1 Palld Palm3 Pals2 Pam
Pan3 Pank4 Panx1 Papola Papolg Pappa2 Paqr5 Pard3 Pard3b Pard6b Parg Park7 Parn Parp10 Parp14 Parp4 Parp6 Parp8 Parp9 Parpbp Patj Patl1 Patl2 Pax6 Paxip1
Pbk Pbrm1 Pbx1 Pbx2 Pbxip1 Pcare Pcca Pcdh11x Pcdh18 Pcdh7 Pcgf1 Pcgf2 Pcgf6 Pcid2 Pcif1 Pcm1 Pcmt1 Pcmtd1 Pcnt Pcnx1 Pcnx2 Pcnx3 Pcnx4 Pcsk5 Pcsk6
Pcyox1l Pdcd1 Pdcd2l Pdcd5 Pdcd6ip Pde2a Pde3b Pde4a Pde4b Pde4dip Pde6b Pdgfc Pdgfrl Pdia2 Pdia4 Pdia5 Pdik1l Pdk1 Pdlim5 Pdlim7 Pdpn Pds5a Pds5b Pdss1 Pdxdc1
Pdzd2 Pdzd4 Pdzd7 Pdzrn3 Pear1 Pepd Per1 Per3 Pes1 Pex26 Pfdn4 Pfdn5 Pfkfb2 Pfkfb3 Pfkp Pgap6 Pgbd1 Pgm1 Pgm3 Pgm5 Phactr2 Phaf1 Phax Phb1 Phc1
Phex Phf1 Phf14 Phf19 Phf2 Phf20l1 Phf21b Phf23 Phf24 Phf3 Phf7 Phf8 Phldb1 Phlpp1 Phospho1 Phrf1 Phtf1 Phtf2 Phyhd1 Pi15 Pi4ka Pias1 Pias4 Pibf1 Picalm
Pierce1 Piezo2 Pif1 Pigb Pign Pigs Pigu Pigv Pih1d2 Pik3ap1 Pik3c2b Pik3cg Pik3r1 Pik3r2 Pik3r4 Pik3r5 Pik3r6 Pilra Pim2 Pimreg Pin4 Pinx1 Pip4k2a Pip4k2c Pip4p1
Pip4p2 Pip5k1a Pip5k1b Pirb Pitpnm1 Pitrm1 Pkd1l2 Pkd1l3 Pkd2 Pkib Pklr Pkm Pkn1 Pkn2 Pkn3 Pknox1 Pkp3 Pkp4 Pla2g3 Pla2g5 Pla2g6 Plac9 Plagl1 Plagl2 Plb1
Plbd1 Plbd2 Plcb1 Plcb3 Plcd3 Plcd4 Plce1 Plcg1 Plch1 Plch2 Plcxd3 Pld1 Pld4 Pld6 Plec Plekha1 Plekha4 Plekha5 Plekha6 Plekha7 Plekha8 Plekhb1 Plekhb2 Plekhf1 Plekhg1
Plekhg2 Plekhg4 Plekhg7-ps1 Plekhh2 Plekhm3 Plekhn1 Plg Plin2 Plin3 Plin5 Plk4 Plk5 Plpp2 Plppr3 Plrg1 Pls1 Plxdc1 Plxna1 Plxna2 Plxna3 Plxna4 Plxnb1 Plxnb2 Plxnb3 Plxnc1
Pmepa1 Pmfbp1 Pml Pmpcb Pnn Pnpla7 Poc1a Poc5 Podxl2 Pofut2 Poglut3 Pola2 Pold2 Poldip3 Polh Poli Polm Poln Polr1a Polr1d Polr2b Polr2e Polr3b Polr3h Polrmt
Pom121 Pomp Pomt2 Pop1 Pop4 Pou2f1 Ppa1 Ppara Ppargc1b Ppcdc Ppef1 Ppfia1 Ppfia2 Ppfia4 Ppfibp2 Pphln1 Ppie Ppif Ppig Ppil2 Ppil3 Ppil4 Ppip5k2 Ppl Ppm1a
Ppm1b Ppm1d Ppm1k Ppm1n Ppme1 Ppox Ppp1cb Ppp1r10 Ppp1r12b Ppp1r16a Ppp1r18 Ppp1r2 Ppp1r21 Ppp1r36 Ppp1r37 Ppp1r3b Ppp1r9a Ppp2r1a Ppp2r1b Ppp2r2b Ppp2r2c Ppp2r3d Ppp2r5a Ppp2r5c Ppp2r5d
Ppp2r5e Ppp3ca Ppp3cc Ppp4r2 Ppp4r4 Ppp6r1 Ppp6r2 Ppp6r3 Pprc1 Pptc7 Pradc1 Prag1 Prc1 Prdm1 Prdm11 Prdm15 Prdm5 Prdx4 Preb Prelid1 Prelid2 Prex1 Prex2 Prg2 Prg4
Prim2 Prkaa1 Prkab1 Prkab2 Prkar1a Prkce Prkch Prkci Prkcq Prkdc Prkg2 Prkn Prmt2 Prmt3 Prmt8 Proc Prodh Prom1 Prom2 Proser3 Prox2 Prpf18 Prpf19 Prpf40b Prpf4b
Prpf6 Prps2 Prpsap1 Prpsap2 Prr12 Prr14 Prr36 Prrc1 Prrc2b Prrc2c Prrt4 Prss12 Prss21 Prss35 Prss53 Prss57 Prune2 Prxl2a Prxl2b Psap Psca Psd4 Psen1 Psen2 Psip1
Psma5 Psmb2 Psmb8 Psmd1 Psmd10 Psmd12 Psmd3 Psmd6 Psme1 Psme2 Psme4 Psph Pstk Pstpip1 Pstpip2 Ptar1 Ptbp2 Ptcd3 Ptch1 Ptch2 Ptchd1 Ptdss1 Pter Ptgds Ptgfr
Ptgfrn Ptgis Ptgr2 Pthlh Ptk2b Ptk6 Ptk7 Ptn Ptp4a2 Ptp4a3 Ptpa Ptpn1 Ptpn11 Ptpn12 Ptpn13 Ptpn18 Ptpn2 Ptpn23 Ptpn4 Ptpn7 Ptpn9 Ptpra Ptprc Ptprd Ptpre
Ptprf Ptprh Ptprj Ptprk Ptprm Ptprn Ptprn2 Ptprr Ptprz1 Pttg1 Pttg1ip Pum3 Pus1 Pus10 Pus7 Pus7l Pusl1 Pvr Pwp2 Pwwp3a Pxn Pxylp1 Pygb Pyroxd2 Qki
Qpctl Qrich2 Qsox1 Qtrt1 Qtrt2 R3hcc1l Rab11a Rab11fip1 Rab11fip3 Rab12 Rab13 Rab14 Rab17 Rab18 Rab23 Rab27a Rab28 Rab2b Rab30 Rab31 Rab35 Rab37 Rab39a Rab3il1 Rab3ip
Rab40c Rab42 Rab5b Rab6a Rab6b Rabep1 Rabgap1 Rabggta Rabggtb Rabl3 Rac1 Rac2 Racgap1 Rad17 Rad18 Rad23a Rad23b Rad50 Rad52 Rad54b Rad54l Radil Rai1 Rai14 Rala
Ralgapa1 Ralgapa2 Ralgapb Ralgps2 Ranbp17 Ranbp2 Ranbp3 Ranbp6 Ranbp9 Rap1b Rap1gap Rap1gap2 Rap1gds1 Rap2c Rapgef1 Rapgef2 Rapgef4 Rapgef5 Rapgef6 Rara Rarb Rarg Rars1 Rars2 Rasa2
Rasa3 Rasef Rasgef1b Rasgrp3 Rasip1 Rassf3 Rassf4 Raver1 Rbbp5 Rbbp6 Rbbp8 Rbfa Rbl2 Rbm12b1 Rbm19 Rbm20 Rbm24 Rbm25 Rbm26 Rbm33 Rbm34 Rbm39 Rbm41 Rbm45 Rbm46
Rbm47 Rbm48 Rbms3 Rbpms Rbsn Rc3h1 Rc3h2 Rcbtb2 Rcc2 Rccd1 Rce1 Rchy1 Rcl1 Rcn2 Rcor1 Rcor2 Rcor3 Rdh13 Rdm1 Reck Recql Recql5 Reep2 Reep4 Rel
Rela Relch Rell1 Reln Reps2 Rer1 Rere Ret Retsat Rev1 Rex1bd Rexo1 Rexo2 Rexo4 Rexo5 Rfng Rft1 Rfwd3 Rfx1 Rfx2 Rfx3 Rfx8 Rfxank Rgl2 Rgl3
Rgmb Rgs10 Rgs11 Rgs12 Rgs13 Rgs14 Rgs2 Rgs20 Rgs22 Rgs7 Rgs9 Rgsl1 Rhbdd2 Rhbdd3 Rhbdf1 Rhebl1 Rhoa Rhoj Rhot1 Rhot2 Rhpn1 Ric1 Ric8a Rictor Rif1
Rigi Rilpl2 Rimbp2 Rimoc1 Rin3 Ring1 Rinl Riok1 Riok2 Ripk2 Ripk3 Rit2 Rlf Rmdn2 Rmnd1 Rmnd5a Rmnd5b Rnd3 Rnf10 Rnf112 Rnf114 Rnf121 Rnf126 Rnf135 Rnf138
Rnf144a Rnf144b Rnf145 Rnf151 Rnf157 Rnf168 Rnf169 Rnf17 Rnf181 Rnf185 Rnf214 Rnf215 Rnf216 Rnf217 Rnf39 Rnf44 Rnft1 Rngtt Rnh1 Rnls Rnpep Rnps1 Robo2 Robo4 Rock1
Rock2 Ror1 Rpa1 Rpa2 Rpap1 Rpe Rpgrip1 Rpgrip1l Rph3a Rph3al Rpl18a Rpl22l1 Rpl8 Rpp40 Rps11 Rps19 Rps2 Rps25 Rps4x Rps5 Rps6ka2 Rps6ka3 Rps6ka4 Rps6ka5 Rps6ka6
Rps6kb2 Rps6kl1 Rpsa Rptor Rpusd1 Rpusd3 Rragb Rragd Rrbp1 Rreb1 Rrh Rrm1 Rrm2b Rrp8 Rsad2 Rsph3a Rsu1 Rtca Rtkn2 Rtn3 Rtn4ip1 Rttn Rubcnl Rundc1 Rundc3a
Rundc3b Runx1t1 Rusc1 Rusc2 Rusf1 Ruvbl2 Rwdd2b Rxfp1 Rxra Rxrg Ryr1 Ryr3 S100pbp Sacm1l Sacs Safb Safb2 Samd10 Samd13 Samd14 Samm50 Sap130 Sap30bp Sardh Sarnp
Sars2 Sart3 Sash1 Satb2 Saxo4 Saxo6 Sbds Sbf2 Sbk1 Sbno1 Sbno2 Sbsn Sc5d Scaf11 Scaf4 Scaf8 Scamp1 Scap Scaper Scara3 Scarb2 Scarf1 Sccpdh Scel Scg3
Scmh1 Scn4a Scn5a Scn7a Scn8a Scrib Scrn1 Scrn2 Scrn3 Scrt1 Scyl2 Sdc4 Sdccag8 Sdha Sdhaf2 Sdhb Sdk1 Sdk2 Sdsl Sec14l1 Sec16a Sec22c Sec23a Sec23b Sec23ip
Sec24a Sec24b Sec24c Sec31a Sec31b Sec61a1 Sec61a2 Secisbp2 Seh1l Sel1l Sel1l2 Selenbp1 Selenoi Selp Sema3a Sema3b Sema3c Sema3f Sema4c Sema4d Sema4f Sema6a Sema7a Senp2 Senp5
Sepsecs Septin2 Septin3 Septin7 Septin9 Serbp1 Serhl Serinc1 Serinc2 Serinc3 Serp1 Serpinb1a Serpinb3d Serpinb5 Serpinf1 Serpinf2 Sertad2 Sertad4 Sertm1 Sesn3 Sestd1 Set Setd1a Setd3 Setd4
Setd5 Setd9-ps Setx Sez6l Sf3a3 Sf3b2 Sf3b3 Sfi1 Sfmbt1 Sfmbt2 Sfrp4 Sfxn3 Sfxn4 Sfxn5 Sgcb Sgip1 Sgo1 Sgo2a Sgpl1 Sgsm1 Sgsm2 Sgsm3 Sh2b2 Sh2d1b2 Sh2d4a
Sh2d4b Sh2d5 Sh3bgrl2 Sh3bp4 Sh3d19 Sh3gl1 Sh3gl2 Sh3gl3 Sh3glb2 Sh3kbp1 Sh3pxd2a Sh3pxd2b Sh3rf1 Sh3tc1 Shank1 Shank2 Sharpin Shc3 Shcbp1 Shf Shisa5 Shmt1 Shmt2 Shoc1 Shox2
Shprh Shroom2 Sidt2 Sik3 Sim1 Simc1 Sin3a Sin3b Sipa1 Sipa1l1 Sipa1l3 Siral2 Sirpb1a Sirt1 Ska1 Skap2 Skic2 Skic8 Skil Slain1 Slamf1 Slamf6 Slc10a7 Slc11a2 Slc12a1
Slc12a4 Slc12a6 Slc12a7 Slc12a8 Slc12a9 Slc15a4 Slc15a5 Slc16a10 Slc16a13 Slc16a2 Slc16a8 Slc17a6 Slc17a9 Slc18a2 Slc19a1 Slc1a1 Slc1a5 Slc1a6 Slc20a2 Slc23a1 Slc23a2 Slc24a3 Slc25a10 Slc25a13 Slc25a17
Slc25a18 Slc25a20 Slc25a25 Slc25a26 Slc25a27 Slc25a28 Slc25a30 Slc25a32 Slc25a33 Slc25a36 Slc25a38 Slc25a41 Slc25a42 Slc26a11 Slc26a8 Slc27a3 Slc27a4 Slc28a1 Slc29a3 Slc29a4 Slc2a4 Slc2a5 Slc2a7 Slc2a8 Slc30a5
Slc30a7 Slc30a9 Slc35a1 Slc35a5 Slc35b4 Slc35e3 Slc35e4 Slc35f3 Slc35f4 Slc36a1 Slc36a4 Slc37a1 Slc37a2 Slc37a4 Slc38a12 Slc38a6 Slc38a8 Slc38a9 Slc39a10 Slc39a11 Slc39a12 Slc39a6 Slc41a2 Slc43a2 Slc44a1
Slc44a2 Slc44a3 Slc45a4 Slc47a1 Slc4a11 Slc4a1ap Slc4a2 Slc4a7 Slc4a8 Slc50a1 Slc52a2 Slc5a6 Slc5a9 Slc60a1 Slc60a2b Slc66a1 Slc66a2 Slc67a1 Slc68a1 Slc6a11 Slc6a12 Slc6a15 Slc6a17 Slc6a4 Slc6a6
Slc71a2 Slc72a1 Slc7a10 Slc7a2 Slc7a8 Slc8a1 Slc8a3 Slc9a3 Slc9a5 Slc9a7 Slc9a8 Slc9a9 Slc9b1 Slc9c1 Slc9d1 Slco4a1 Slco4c1 Slco6c1 Slf1 Slit1 Slit2 Slit3 Slitrk4 Slk Sltm
Slu7 Slx9 Smad1 Smad2 Smad6 Smarca1 Smarcad1 Smarcal1 Smarcc1 Smarcc2 Smarcd2 Smc1a Smc1b Smc2 Smc5 Smc6 Smchd1 Smcr8 Smdt1 Smg1 Smg5 Smg6 Smg9 Smim43 Smim45
Smim7 Smlr1 Smoc1 Smoc2 Smpd2 Smpd4 Smpdl3a Smpx Sms Smtn Smurf2 Smyd3 Snap23 Snap91 Snapc5 Sncaip Snd1 Snhg11 Snhg5 Snhg7 Snn Snrnp25 Snrnp40 Snrpf Sntb1
Sntb2 Snupn Snx1 Snx11 Snx12 Snx13 Snx16 Snx17 Snx19 Snx21 Snx24 Snx25 Snx29 Snx30 Snx31 Snx4 Snx6 Snx7 Snx9 Socs4 Son Sorbs1 Sorbs3 Sorcs1 Sorcs2
Sorcs3 Sorl1 Sort1 Sos2 Sox5 Sox9 Sp100 Sp140 Sp3 Spag1 Spag17 Spast Spata2 Spata20 Spata4 Spata6l Spats2l Spc25 Spcs1 Spcs2 Spef2 Spg11 Sphk2 Spindoc Spink5
Spink6 Spmap2 Spmip11 Spmip2 Spmip4 Spmip7 Spn Spock1 Spopl Sppl3 Spred1 Spring1 Sprr1b Spryd3 Spryd7 Spsb1 Spta1 Sptb Sptbn1 Sptbn4 Sptbn5 Sptlc1 Sptlc2 Sqle Srbd1
Src Srcap Srcin1 Srek1 Srfbp1 Srgap1 Sri Srl Srp19 Srp68 Srp72 Srp9 Srpk1 Srpk2 Srpra Srpx2 Srr Srrm2 Srrm4 Srrt Srsf2 Srsf3 Srsf4 Srsf5 Srsf6
Ssb Ssbp2 Ssbp3 Ssc5d Ssh1 Ssh3 Ssna1 Ssr1 Ssu72 Ssx2ip St13 St14 St3gal3 St3gal6 St7l St8sia4 St8sia6 Stab1 Stac Stac2 Stag1 Stag2 Stag3 Stambp Stap2
Stard3 Stard9 Stat1 Stat4 Stat5a Stat6 Stau2 Stk10 Stk11ip Stk16 Stk17b Stk25 Stk3 Stk31 Stk32c Stk33 Stk36 Stk38 Stk38l Stkld1 Stox2 Strada Stradb Strap Strbp
Strip1 Strn Strn4 Sts Stt3b Stx3 Stx7 Stx8 Stxbp3 Styx Sucla2 Suclg2 Sugp2 Sugt1 Sulf1 Sulf2 Sult1a1 Sumf2 Sumo1 Sun1 Sun2 Sun5 Supt3 Supt5 Supt6
Supt7l Supv3l1 Susd2 Suz12 Svbp Svep1 Svil Swi5 Sybu Syce3 Sycp2l Syde2 Syk Sympk Syn1 Syn2 Syndig1 Syne2 Syne3 Synj1 Synj2 Synm Synpo Sypl2 Syt1
Syt11 Syt13 Syt17 Syt3 Syt6 Sytl3 Sytl4 Sytl5 Szrd1 Tab1 Tab2 Tacc1 Tacc2 Tacr2 Tada2a Taf1 Taf1a Taf1c Taf2 Taf4b Taf7l Taf8 Tafa4 Tafazzin Tagln
Tanc1 Tanc2 Tango6 Taok2 Taok3 Tap1 Tap2 Tapbpl Tarbp1 Tardbp Tars1 Tars2 Tars3 Tas1r1 Tasor Tasor2 Tasp1 Tatdn2 Tatdn3 Tbata Tbc1d1 Tbc1d10c Tbc1d14 Tbc1d15 Tbc1d16
Tbc1d2 Tbc1d25 Tbc1d2b Tbc1d31 Tbc1d32 Tbc1d4 Tbc1d5 Tbc1d8 Tbcd Tbck Tbl1x Tbl3 Tbx15 Tbx18 Tbx19 Tcaim Tcea2 Tceal3 Tcerg1 Tcf12 Tcf20 Tcf25 Tcf3 Tcf7l1 Tcf7l2
Tchp Tcof1 Tcp1 Tcp11 Tcp11l2 Tdg Tdo2 Tdrd3 Tdrd5 Tdrd7 Tdrd9 Tead1 Tead2 Tead3 Tecpr1 Tecr Tedc1 Tek Tekt2 Tenm2 Tenm4 Tent2 Tent5c Tep1 Tesk1
Tesmin Tet1 Tet2 Tet3 Tex10 Tex101 Tex14 Tex264 Tex38 Tex9 Tfap2c Tfap2e Tfb2m Tfcp2l1 Tfdp1 Tfdp2 Tfe3 Tfeb Tfpt Tg Tgfb1i1 Tgfbi Tgfbr1 Tgfbr3 Tgfbrap1
Thada Thap2 Thap3 Thap7 Thbs1 Thbs2 Thnsl2 Thoc3 Thoc5 Thra Thrap3 Thrb Thumpd3 Tia1 Tial1 Tiam1 Tiam2 Ticrr Timcc Timeless Timm17a Timm44 Timp2 Tiparp Tjp1
Tjp2 Tk1 Tkfc Tle1 Tle2 Tlk1 Tll1 Tll2 Tln1 Tln2 Tlr2 Tm2d1 Tm7sf3 Tm9sf2 Tmbim6 Tmc4 Tmc5 Tmc7 Tmc8 Tmcc1 Tmco1 Tmco2 Tmco4 Tmco6 Tmed5
Tmed6 Tmem106b Tmem106c Tmem116 Tmem123 Tmem126b Tmem131 Tmem131l Tmem132c Tmem132d Tmem135 Tmem138 Tmem161a Tmem161b Tmem167 Tmem170 Tmem170b Tmem175 Tmem176a Tmem192 Tmem200a Tmem201 Tmem208 Tmem214 Tmem216
Tmem219 Tmem220 Tmem222 Tmem230 Tmem242 Tmem243 Tmem260 Tmem33 Tmem39a Tmem43 Tmem45b Tmem50b Tmem59l Tmem60 Tmem62 Tmem63a Tmem63b Tmem64 Tmem87b Tmem8b Tmem91 Tmem92 Tmem94 Tmem9b Tmlhe
Tmod1 Tmprss9 Tmtc1 Tmtc3 Tmx3 Tnc Tnfaip1 Tnfrsf10b Tnfrsf11a Tnfrsf25 Tnfrsf9 Tnik Tnk1 Tnn Tnpo1 Tnpo2 Tnpo3 Tnrc18 Tnrc6b Tns3 Tob2 Togaram1 Tollip Tom1 Tom1l1
Tom1l2 Tomm22 Tomm34 Tomm40 Tomm70a Tonsl Top1 Top2b Top3a Topors Tor1a Tor1aip2 Tpcn1 Tpcn2 Tpd52l2 Tpk1 Tpp1 Tpp2 Tppp3 Tprg1 Tpsg1 Tpte Tra2a Tra2b Traf3
Traf5 Traip Traj42 Trak1 Trank1 Trappc12 Trappc14 Trappc3 Trappc4 Trappc6b Trappc8 Trappc9 Treh Trem2 Trerf1 Trf Trib1 Trim16 Trim23 Trim24 Trim25 Trim35 Trim38 Trim41 Trim46
Trim47 Trim5 Trim58 Trim65 Trim68 Trim72 Trio Trip12 Trip13 Trip6 Triqk Trit1 Trmt2a Trmt2b Trmt44 Trmt5 Trmt6 Trnt1 Troap Trp53bp1 Trp53i13 Trpa1 Trpc1 Trpc4ap Trpm2
Trpm3 Trpm4 Trpm6 Trpm7 Trps1 Trpt1 Trpv1 Trpv2 Trpv3 Trrap Tsacc Tsc1 Tsen34 Tsg101 Tsga10 Tshz1 Tsks Tsn Tspan11 Tspan15 Tspan17 Tspan18 Tspan32 Tspan33 Tspan4
Tspan7 Tspo Tspo2 Ttbk2 Ttc13 Ttc17 Ttc21a Ttc23l Ttc28 Ttc3 Ttc39b Ttc39c Ttc7 Ttf2 Tti1 Ttk Ttll1 Ttll12 Ttll4 Ttll5 Ttll9 Ttyh3 Tubd1 Tubg1 Tubgcp2
Tubgcp3 Tubgcp5 Tubgcp6 Tufm Tuft1 Tulp2 Tulp4 Tut4 Tut7 Tvp23b Txlna Txn1 Txn2 Txnrd3 Tysnd1 Tyw1 U2af1 U2surp Uaca Uap1 Uap1l1 Uba2 Uba3 Uba6 Ubac1
Ubap2 Ubap2l Ubash3a Ubb Ube2a Ube2d3 Ube2g1 Ube2j2 Ube2k Ube2o Ube2w Ube3a Ube3b Ube3c Ube4b Ubl3 Ubn1 Ubqln1 Ubr1 Ubr2 Ubr3 Ubr5 Ubtd2 Ubtf Ubxn11
Ubxn2b Ubxn4 Ubxn8 Uchl3 Uchl5 Uck1 Ucp2 Uevld Ufc1 Ufd1 Ufl1 Uggt1 Uhrf1 Ulk1 Ulk2 Ulk3 Ulk4 Umodl1 Unc13a Unc13b Unc13d Unc50 Unc5b Unc5c Unc79
Unc93b1 Uncx Unkl Upb1 Upk3a Urb1 Uroc1 Ush2a Ushbp1 Uso1 Usp10 Usp11 Usp15 Usp16 Usp21 Usp24 Usp25 Usp28 Usp32 Usp33 Usp34 Usp35 Usp36 Usp37 Usp38
Usp39 Usp40 Usp42 Usp44 Usp46 Usp47 Usp48 Usp5 Usp53 Usp6nl Usp9x Usp9y Utp18 Utp20 Utrn Uts2 Uvrag Uvssa Uxs1 Vamp4 Vangl2 Vapa Vars1 Vars2 Vat1
Vav2 Vav3 Vcam1 Vcp Vcpip1 Vdac3 Vegfb Veph1 Vezf1 Vgf Vgll4 Vill Vipas39 Vit Vldlr Vma12 Vma21 Vmn1r66 Vps13b Vps13d Vps16 Vps25 Vps26b Vps28 Vps33a
Vps35 Vps39 Vps41 Vps4a Vps52 Vps53 Vps54 Vps8 Vrk2 Vrk3 Vsig10 Vsig2 Vsig4 Vstm2b Vta1 Vti1a Vwa1 Vwa5a Vwa5b1 Vwa7 Vwa8 Vwce Wac Wapl Wars2
Wasf1 Washc2 Washc3 Washc4 Washc5 Wbp1l Wbp2 Wdfy1 Wdfy3 Wdfy4 Wdr1 Wdr19 Wdr25 Wdr27 Wdr3 Wdr36 Wdr37 Wdr4 Wdr45b Wdr46 Wdr47 Wdr48 Wdr49 Wdr5 Wdr53
Wdr59 Wdr62 Wdr72 Wdr73 Wdr75 Wdr81 Wdr86 Wdr88 Wdr90 Wdr91 Wdr97 Wfdc1 Wfikkn1 Whamm Wipf2 Wipi2 Wnk3 Wnt2 Wnt4 Wrap73 Wsb1 Wsb2 Wwc1 Wwc2 Wwox
Wwp1 Wwp2 Wwtr1 Xab2 Xaf1 Xbp1 Xiap Xkr4 Xpa Xpnpep1 Xpnpep2 Xpnpep3 Xpo1 Xpo4 Xpo6 Xpo7 Xpot Xrcc3 Xrcc4 Xrcc6 Xrn1 Xrn2 Xylb Yaf2 Yap1
Yars1 Yars2 Ybx1 Ybx3 Yeats2 Yeats4 Yes1 Yipf4 Ylpm1 Yme1l1 Ypel2 Ythdc2 Ythdf3 Ywhab Ywhae Ywhaz Yy1 Zan Zbtb17 Zbtb18 Zbtb2 Zbtb20 Zbtb21 Zbtb22 Zbtb24
Zbtb34 Zbtb37 Zbtb38 Zc3h12b Zc3h12d Zc3h14 Zc3h15 Zc3h18 Zc3h7b Zc4h2 Zcchc2 Zcchc24 Zcchc4 Zcrb1 Zdbf2 Zdhhc13 Zdhhc15 Zdhhc20 Zdhhc21 Zdhhc3 Zdhhc4 Zdhhc5 Zfand3 Zfas1 Zfat
Zfc3h1 Zfhx3 Zfhx4 Zfp106 Zfp111 Zfp113 Zfp143 Zfp148 Zfp185 Zfp202 Zfp236 Zfp24 Zfp263 Zfp264 Zfp277 Zfp280d Zfp282 Zfp287 Zfp292 Zfp317 Zfp318 Zfp362 Zfp367 Zfp36l1 Zfp384
Zfp386 Zfp395 Zfp407 Zfp41 Zfp423 Zfp426 Zfp512 Zfp518a Zfp518b Zfp521 Zfp532 Zfp560 Zfp566 Zfp582 Zfp598 Zfp612 Zfp618 Zfp638 Zfp644 Zfp653 Zfp683 Zfp692 Zfp711 Zfp712 Zfp738
Zfp740 Zfp746 Zfp747l1 Zfp772 Zfp786 Zfp839 Zfp862-ps Zfp867 Zfp873 Zfp90 Zfpm2 Zfr Zfr2 Zfx Zfyve16 Zfyve28 Zic4 Zkscan2 Zkscan4 Zmat3 Zmiz2 Zmym4 Zmym6 Zmynd10 Zmynd8
Znfx1 Zng1 Znrf3 Zp3 Zpld1 Zranb1 Zranb2 Zscan18 Zscan20 Zscan26 Zswim2 Zswim6 Zswim8 Zup1 Zwilch Zyg11b Zzef1 Zzz3
